Organism: Xenopus tropicalis
Source: Gene Ontology annotations
Aspect: biological process
Evidence codes: IBA biological aspect of ancestor; IEA electronic annotation; ISS sequence or structural similarity

Genes annotated directly (3):
- dstyk (dual serine/threonine and tyrosine protein kinase): acts upstream of or within, ISS
- notch3 (notch 3): acts upstream of or within, IEA
- utp25 (UTP25, small subunit processor component): acts upstream of or within, ISS; IEA

Genes annotated directly: involved in, IBA (6):
- gata3 (GATA binding protein 3)
- nyap2 (neuronal tyrosine-phosphorylated phosphoinositide-3-kinase adaptor 2)
- pbx2 (pre-B-cell leukemia homeobox 2)
- pbx3 (pre-B-cell leukemia homeobox 3)
- tead1 (TEA domain family member 1 (SV40 transcriptional enhancer factor))
- tead2 (TEA domain transcription factor 2)

Further genes annotated to more specific terms (51):
ccdc40, cemip2, chd7, ctnnd1, foxf1, foxn4, fuz, hhex, hoxa11, hoxa3, hoxa4, hoxa9, hoxb3, hoxb4, hoxb9, hoxc11, hoxc3, hoxc5, hoxd11, hoxd3, hoxd4, hoxd9, id2, lmo2, LOC101731483,
LOC108648942, mfap2, mfap5, myo6, nap1l1, nipbl, not, otop1, otop1.2, pdgfra, pdzd7, phactr4, rac1, setdb2, sobp, sox9, sparc, tbc1d23, tcf21, thrb, tmie, trim36, ttc39c, ush1c, ventx2,
whrn

GO term: embryonic organ development
Development, taking place during the embryonic phase, of a tissue or tissues that work together to perform a specific function or functions. Development pertains to the process whose specific outcome is the progression of a structure over time, from its formation to the mature structure. Organs are commonly observed as visibly distinct structures, but may also exist as loosely associated clusters of cells that work together to perform a specific function or functions.
Identifier: GO:0048568
Synonyms: embryonic organogenesis
Parent terms: is a animal organ development; part of embryo development
Child terms with annotated genes: notochord development (3); embryonic camera-type eye development (1); embryonic heart tube development (7); embryonic hemopoiesis (3); embryonic organ morphogenesis (46); embryonic digestive tract development (3); embryonic brain development (1)
